Organism: Homo sapiens
Source: Harmonizome dataset GWASdb SNP-Disease Associations
Set type: disease
Association: gene-disease associations by manual GWAS curation
Measurement: genetic association by data aggregation from genome-wide association and other genetic association studies

Genes (71):
NCK2, NFASC, KCNG2, PARVA, APBB2, KCNC1, CREB1, ELAVL2, FAM194C, SLC8A2, SAMD3, SPON1, CTNND2, LGSN, CSMD1, CHN2, LINC00547, RIMS2, NCAM1, FAM53B, NCOR2, ANKRD31, CPE, CDK1, FERMT1,
ATP2B2, ZSWIM5, GCOM1, RNF43, C1QL2, CSMD3, SCGB1D4, MYL12A, LGR6, STEAP3, LRRTM4, AOAH, FHOD3, RBFOX1, ASAP1, ANK3, CHST3, TBC1D1, RETREG1, GP6, ADGRE1, BPIFB4, FAM107B, LINC01121, DEPTOR,
ZNRF1, HDAC5, HSF5, VTI1A, RSU1, VWF, PIGB, EHD4, MTMR4, GRM8, GABRB2, GABBR2, SYT2, MBL2, GABRG3, NTRK2, KCND2, POLR1A, GRIK4, KRT73, ADRA1A

Set: drug dependence
Disorders related to substance abuse, the side effects of a medication, or toxin exposure. (Experimental Factor Ontology, EFO_0003890)
Link: http://jjwanglab.org/gwasdb/gwasdb2/gwasdb2/go_trait/DOID:9974
